microRNA set: GO0051289 protein homotetramerization
Species: Mus musculus
Database: miEAA, miRWalk GO mature

microRNAs (19):
mmu-let-7b-5p, mmu-miR-124-3p, mmu-miR-140-5p, mmu-miR-149-5p, mmu-miR-15a-5p, mmu-miR-17-5p, mmu-miR-181a-5p, mmu-miR-19b-3p, mmu-miR-203-3p, mmu-miR-223-3p, mmu-miR-24-3p, mmu-miR-26a-5p, mmu-miR-301b-3p, mmu-miR-30e-5p, mmu-miR-324-3p, mmu-miR-425-5p, mmu-miR-541-5p, mmu-miR-7b-5p, mmu-miR-92a-3p
